Organism: Homo sapiens
Source: Harmonizome dataset DisGeNET Gene-Disease Associations
Set type: disease
Association: gene-disease associations curated from genetic association studies
Measurement: genetic association by data aggregation from genome-wide association and other genetic association studies

Genes (11):
AKT1, CD99, EGFR, ERBB2, IDH1, IDH2, KIT, MAML3, PAX3, SMUG1, VEGFA

Gene list: Sinonasal Undifferentiated Carcinoma
Link: https://www.disgenet.org/browser/0/1/0/C1710096
